Organism: Homo sapiens
Source: miEAA, miRPathDB Reactome mature

microRNAs (3):
- hsa-miR-186-5p
- hsa-miR-425-5p
- hsa-miR-224-5p

microRNA set: CRMPs in Sema3A signaling
